# dorsal/ventral pattern formation

Organism: Xenopus laevis
Source: Gene Ontology annotations
Aspect: biological process
Evidence codes: IEA electronic annotation; IMP mutant phenotype; ISS sequence or structural similarity

The regionalization process in which the areas along the dorsal/ventral axis are established that will lead to differences in cell differentiation. The dorsal/ventral axis is defined by a line that runs orthogonal to both the anterior/posterior and left/right axes. The dorsal end is defined by the upper or back side of an organism. The ventral end is defined by the lower or front side of an organism.

Genes annotated directly (8):
- foxd4l1.S (forkhead box D4 like 1, gene 1 S homeolog): acts upstream of or within, IMP PMID:11401404
- hwa.L (huluwa L homeolog): acts upstream of or within, IMP PMID:30467143
- irx1.L (iroquois homeobox 1 L homeolog): acts upstream of or within, IMP PMID:19268445; IEA
- irx1.S (iroquois homeobox 1 S homeolog): acts upstream of or within, ISS; IEA
- irx2.L (iroquois homeobox 2 L homeolog): acts upstream of or within, IMP PMID:19268445; IEA
- irx3.L (iroquois homeobox 3 L homeolog): acts upstream of or within, IMP PMID:19268445; IEA
- irx4.L (iroquois homeobox 4 L homeolog): acts upstream of or within, IMP PMID:19268445; IEA
- irx5.L (iroquois homeobox 5 L homeolog): acts upstream of or within, IMP PMID:19268445; IEA

Genes annotated directly: acts upstream of or within, IEA (6):
irx5.S, mkx.S, irx2.S, irx3.S, irx4.S, mkx.L

Genes annotated directly: acts upstream of or within, ISS (4):
- lhx1.L (LIM homeobox 1 L homeolog)
- aida.S (axin interactor, dorsalization associated S homeolog)
- fbxl15.L (F-box and leucine-rich repeat protein 15 L homeolog)
- aida.L (axin interactor, dorsalization associated L homeolog)

Further genes annotated to more specific terms (24):
ascl1.L, cer1.S, dlx2.L, dvl2.L, foxi3.2.L, foxi3.2.S, foxn4.S, frat2.S, fzd7.L, fzd7.S, grem1.L, lrrfip2.L, mdfic.S, nbl1.L, nodal.L, nodal2.L, nodal5.L, rspo2.L, ventx1.2.S, ventx1.L, ventx1.S, ventx3.2.S, wnt11b.L, zic1.S

Identifier: GO:0009953
Synonyms: dorsal-ventral pattern formation; dorsoventral pattern formation
Parent terms: is a regionalization
Child terms with annotated genes: dorsal/ventral axis specification (11); spinal cord dorsal/ventral patterning (3); dorsal/ventral neural tube patterning (1); determination of dorsal/ventral asymmetry (9); determination of dorsal identity (3); determination of ventral identity (6)
